PD084778
Homo sapiens, Probes & Drugs

Targets (4):
- AKT1 (AKT serine/threonine kinase 1): biochemical pActivity 8.56
- GSK3B (glycogen synthase kinase 3 beta): cellular pActivity 5.8
- AKT3 (AKT serine/threonine kinase 3): biochemical pActivity 7.19
- AKT2 (AKT serine/threonine kinase 2): biochemical pActivity 7.14
